Organism: Homo sapiens
Source: Enrichr library Rare Diseases GeneRIF ARCHS4 Predictions
Set type: genes associated with a disease
Resource: https://www.ncbi.nlm.nih.gov/gene/about-generif

Genes (200):
A1CF, A2M, ABCC2, ABCG8, ACIN1, ACOX2, ACSL4, ADH6, ADIPOR2, AGFG2, AGT, AGXT, AHSG, ALB, ALDH4A1, AMBP, ANG, ANGPTL3, ANGPTL8, AP3D1, APOA2, APOA5, APOC1, APOC2, APOC3,
APOC4-APOC2, APOH, APOM, ARFGAP1, ARHGEF10L, ASGR1, ASGR2, ASL, ATP1A1, ATRN, ATXN2L, ATXN7L3, BAG6, BOK, BPIFB2, C2, C2orf72, C3, C4A, C4B, C4B_2, C5, C8A, CERS2, CFB,
CFI, CLPTM1, CLUH, COL18A1, COL27A1, CPB2, CRYAA, CYP4F2, DHCR7, DUSP9, EPHX1, EPS8L2, ERF, F10, F11, F2, F5, F7, FABP1, FGA, FGB, FGFR4, FGG, FGL1, FTCD,
G6PC1, GAA, GANAB, GJB1, GLTPD2, GLUD1, GLYCTK, GPC3, GPT2, HDLBP, HGD, HGFAC, HIRA, HNF4A, HPD, HPN, HPR, HPX, HYAL1, IGFBP1, ILRUN, INHBC, ISY1-RAB43, ITIH1, ITIH2,
ITIH3, KHNYN, KIAA2013, KNG1, LAMP1, LASP1, LONP1, LRP5, LSS, MAT1A, MBL2, MGAT4B, MINK1, MLXIPL, MOGS, MST1, MST1P2, MTTP, NACC1, NAGLU, NFE2L1, NOMO1, NOMO2, NOP9, NOTUM,
NR1H4, NR1I2, NUCB1, ORM1, ORM2, ORMDL3, OTC, P4HB, PAH, PC, PCK2, PCYT2, PLA2G12B, PLG, POR, PPP6R2, PROC, PRODH2, PRRC2A, RAB17, RBP4, RP11-407N17.3, RRBP1, RUSF1, SAA4,
SCARB1, SDF4, SEC16B, SEC61A1, SELENOP, SEMA4G, SEPHS2, SEPTIN9, SERPINA1, SERPINA11, SERPINA4, SERPINA5, SERPINA7, SERPINC1, SERPIND1, SERPINF2, SLC12A4, SLC16A3, SLC22A31, SLC22A7, SLC26A1, SLC26A6, SLC2A2, SLC38A3, SLC39A14,
SLC39A7, SLC4A2, SLC5A9, SMG5, SMLR1, SNTB1, SOAT2, SREBF2, SUPT6H, SURF4, TAOK2, TF, TJP2, TM4SF5, TM9SF4, TMBIM1, TMEM214, TMEM63B, UGT2B10, UGT2B7, UNC93A, UPF1, VAV2, VTN, ZC3H7B

Gene set: Defective apolipoprotein B-100
